Transcription factor: HOXB8 (homeobox B8)
Species: Homo sapiens
Database: ChEA3 tissue library, pancreas
Content: genes co-expressed with the factor in samples of this tissue

Co-expressed genes (300):
NR2F1 HTR6 NRROS ICAM5 SEMA3A OSR1 HOXB9 SLC5A3 GPSM2 RAB27B TFAP2A RTTN RP11-864G5.1 RP11-761N21.2 C1QL4 GINS4 DOCK11 RP11-819M15.2 RP11-178C3.8 GABRD LMNTD1 COL6A4P1 CHEK2 RSPO4 SPRY4
INTS13 DUXAP8 HMMR SLC39A10 THSD1 CUBN PDE10A DLX1 PRRX2 NUF2 CYB5B CBY2 MTCYBP21 GOLGA8H SPACDR NOC3L NUP155 IL27RA NKX2-5 VIM NDC1 DKKL1 GPAT3 TDGP1 MRPL30
PSPC1P1 RP11-575G13.2 CTD-2516K3.3 TBC1D3P1 ALG1L13P SIX1 AIFM1 ME2 DNM1L FAM86GP SRPK1 FOXD2 ZNF280A CCT7P2 GAS1 NFU1P2 AP1S1 RUMY3 SLC6A12 SFRP1 H2AP GNE FSD1 DLX4 RASSF8
RAP2B WDR75 MTND5P1 RP11-77K12.1 ABCA10 UBE2E3 GART ALDH7A1 ARMC12 IGF2BP3 ZNF217 FMNL2 EREG EPHA4 NPAS1 RP11-329A14.1 ANKRD34B F2R ECT2 SLC45A1 TTK HK2P1 SHC3 ANKRD50 CDCA7
BRINP3 PKD1L1 RPL7P30 DNER RP11-216L13.17 SPTLC1P1 HSPB1P1 UHRF2 RP11-550F7.1 LRPPRC ZMYM1 COLGALT1 NT5C1A KIF20B TAF5 ADAM11 SNRPEP4 CCNHP1 RP11-312J18.5 PRRT4 KCNIP3 ASPM SLC38A2 SLC25A41 RP11-203P23.2
PTCD3 OLA1 RP11-331H2.4 LIX1L MSH2 EPOP SCML2 HSD17B1P1 RP11-573D15.1 CCDC68 MOK NBPF7P FAM86JP ISM2 PRPS2 DESI2 ERCC6L RTL3 RRP1B GEMIN5 AC012512.1 AC018641.7 XPO1 ADGRG6 CCT4
PHLDA1 RGS4 SMS CKS1BP3 RNF182 YBX1 MYC SNTB2 KIF14 RP11-339B21.8 CEP170 NPM1 PHF6 RCAN1 OGFRL1 DHX33 TUFM UTP14A MBTPS2 GTF3C3 DLGAP5 MCCC2 ERCC1 ULBP3 FEZ2
DENND10P1 GMPS PYGB PAICS BUB1 LMNB1 DHFR ADARB1 IGF2BP2 AC009487.6 UGT1A12P CSE1L EEF1E1P1 ASMTL SEH1L PDHX HNRNPA1P10 GJC1 CKAP5 DFFA SERBP1 KIF11 RP11-130L8.3 RGMB RP11-78H18.2
DDX50P2 ERRFI1 SLC25A6P5 GLO1 PRDM8 NT5E CNN2P9 RBBP7 GBX2 TPTE2P6 AC104843.3 SPDYE12 LRRC40 DNAJC2 NDC80 HOXB2 AC011290.5 CYP4F22 CCDC77 SGO2 HSPD1 DENND5B SGK1 GFM2 LIPA
TXNDC2 CTD-2554C21.1 AC005517.3 SBK3 LMNB2 NOP2 EIF2S3 CARM1 PALD1 PARPBP PDHA1 LAS1L ANAPC1 NCAPG CGREF1 DDR2 CCDC166 ADTRP HASPIN DCAF8L2 SH3TC2 CALB2 RP11-251G23.2 RP11-137J7.3 TOPBP1
SMC4 NKRF ANLN RP11-3J10.7 AK4P3 RAET1K DEPDC1 RP3-497J21.1 HCN2 PGAP1 SEMA6B ANKIB1 RPL24P7 CSPG5 AC093724.2 RP11-562I5.1 RP11-390K5.1 CENPI CASTOR1 APOBEC3C MCM7 GTF2H3 RYK NEK2 NLN
NIPSNAP2 ANKRD13B RAB28P5 MTND6P21 SNRPGP2 HSPA4 NUP43 CKAP2 PDCD11 TAF4B DTL WDR35 ERMP1 JADE3 MCM6 LIG3 LOC102723475 CDC20P1 ORC5 MND1 FAM8A6P NDUFV3 RFWD3 RECQL PRR25
